germ-band extension (GO:0007377)
Drosophila melanogaster, FlyEnrichr library GO Biological Process GeneRIF Predicted zscore

Set type: genes predicted for the term from their co-expression with genes already linked to it

Genes (95):
- Atg17 (Autophagy-related 17)
- Dcp-1 (Death caspase-1)
- grh (grainy head)
- HDAC1 (Histone deacetylase 1)
- fz (frizzled)
- Gli (Gliotactin)
- net (net)
- Egfr (Epidermal growth factor receptor)
- salm (spalt major)
- Fas3 (Fasciclin 3)
- sdk (sidekick)
- Su(var)3-9 (Suppressor of variegation 3-9)
- fj (four-jointed)
- Kdm5 (Lysine demethylase 5)
- danr (distal antenna-related)
- gukh (GUK-holder)
- NetA (Netrin-A)
- Gug (Grunge)
- Tollo (tollo)
- odd (odd skipped)
- robo2 (roundabout 2)
- neur (neuralized)
- crb (crumbs)
- Lac (Lachesin)
- ec (echinus)
- Dll (Distal-less)
- ed (echinoid)
- pbl (pebble)
- en (engrailed)
- 18w (18 wheeler)
- ihog (interference hedgehog)
- fz2 (frizzled 2)
- Utx (Utx histone demethylase)
- zld (zelda)
- Inx2 (Innexin 2)
- tgo (tango)
- Doc1 (Dorsocross1)
- mirr (mirror)
- kuk (kugelkern)
- Su(H) (Suppressor of Hairless)
- Spt6 (Spt6)
- shg (shotgun)
- mio (missing oocyte)
- ds (dachsous)
- Cep135 (Centrosomal protein 135kDa)
- tkv (thickveins)
- ogre (optic ganglion reduced)
- sna (snail)
- uif (uninflatable)
- ci (cubitus interruptus)
- ptc (patched)
- wls (wntless)
- ck (crinkled)
- bou (boudin)
- Apc2 (Adenomatous polyposis coli 2)
- bowl (brother of odd with entrails limited)
- pzg (putzig)
- N (Notch)
- Cbp80 (cap binding protein 80)
- kni (knirps)
- hh (hedgehog)
- jing (jing)
- smo (smoothened)
- wg (wingless)
- trn (tartan)
- Nek2 (Nek2)
- numb (numb)
- Hel25E (Helicase at 25E)
- Inx3 (Innexin 3)
- Septin5 (Septin 5)
- dlp (dally-like)
- ft (fat)
- sala (spalt-adjacent)
- Doc3 (Dorsocross3)
- Eogt (EGF-domain O-GlcNAc transferase)
- Dlish (Dachs ligand with SH3s)
- spo (spook)
- Ser (Serrate)
- noc (no ocelli)
- Doc2 (Dorsocross2)
- mav (maverick)
- CtBP (C-terminal Binding Protein)
- Delta (delta)
- pyd (polychaetoid)
- nkd (naked cuticle)
- glo (glorund)
- sinu (sinuous)
- tld (tolloid)
- heph (hephaestus)
- dpp (decapentaplegic)
- Cad99C (Cadherin 99C)
- sas (stranded at second)
- qsm (quasimodo)
- sog (short gastrulation)
- dan (distal antenna)
